phosphate ion binding
Homo sapiens, Harmonizome dataset GO Molecular Function Annotations 2023

Interacting selectively and non-covalently with phosphate. (Gene Ontology, GO_0042301)

Link: http://amigo.geneontology.org/amigo/term/GO:0042301
Set type: molecular function
Association: gene-molecular function associations from curated gene annotations
Measurement: association by literature curation

Genes (10):
- ADSS1 (adenylosuccinate synthase 1)
- ADSS2 (adenylosuccinate synthase 2)
- CHST14 (carbohydrate sulfotransferase 14)
- G6PC1 (glucose-6-phosphatase catalytic subunit 1)
- MTHFD2 (methylenetetrahydrofolate dehydrogenase (NADP+ dependent) 2, methenyltetrahydrofolate cyclohydrolase)
- PDE2A (phosphodiesterase 2A)
- PNP (purine nucleoside phosphorylase)
- RELA (RELA proto-oncogene, NF-kB subunit)
- RPH3A (rabphilin 3A)
- SLC34A2 (solute carrier family 34 member 2)
